# Activated PKN1 stimulates transcription of AR (androgen receptor) regulated genes KLK2 and KLK3

Organism: Rattus norvegicus
Source: Reactome, Enrichment Map gene sets
Note: members projected from human orthologs

Genes (23):
- Ar (androgen receptor)
- ENSRNOG00000062927
- ENSRNOG00000066901
- H2ab2 (H2A.B variant histone 2)
- H2ac10 (H2A clustered histone 10)
- H2ac18 (H2A clustered histone 18)
- H2ac4 (H2A clustered histone 4)
- H2aj (H2A.J histone)
- H2ax (H2A.X variant histone)
- H2az2 (H2A.Z variant histone 2)
- H2bc1 (H2B clustered histone 1)
- H2bc12 (H2B clustered histone 12)
- H2bc27 (H2B clustered histone 27)
- H3c15 (H3 clustered histone 15)
- H3f3b (H3.3 histone B)
- H4c1 (H4 clustered histone 1)
- Hist1h2bc
- Hist1h2bo (histone cluster 1 H2B family member O)
- Hist1h2bq (histone cluster 1 H2B family member Q)
- Kdm1a (lysine demethylase 1A)
- Kdm4c (lysine demethylase 4C)
- Ncoa2 (nuclear receptor coactivator 2)
- Pkn1 (protein kinase N1)

Identifier: 10186465
